Organism: Mus musculus
Source: Mouse Genome Informatics, Mammalian Phenotype annotations of single-gene genotypes

Genes whose perturbation gives this phenotype (5):
- Col14a1 (collagen, type XIV, alpha 1): Col14a1<tm1Debi>/Col14a1<tm1Debi> PMID:19136672; Col14a1<tm1Debi>/Col14a1<+> PMID:19136672
- Col1a1 (collagen, type I, alpha 1): Col1a1<M1Jrt>/Col1a1<+> PMID:24443344
- Col1a2 (collagen, type I, alpha 2): Col1a2<oim>/Col1a2<oim> PMID:9202055
- Comp (cartilage oligomeric matrix protein): Comp<tm1Mbri>/Comp<tm1Mbri> PMID:19808781
- Fmod (fibromodulin): Fmod<tm1Aol>/Fmod<tm1Aol> PMID:12089156

Phenotype: decreased tendon stiffness
reduced ability of tendon to maintain tensile strength and load
Identifier: MP:0003098
Synonyms: reduced tendon stiffness; tendon weakness
Parent terms: is a abnormal tendon stiffness
